Organism: Macaca mulatta
Source: Gene Ontology annotations
Aspect: molecular function
Evidence codes: IBA biological aspect of ancestor

Genes annotated directly (1):
- RTBDN (retbindin): enables, IBA

GO term: riboflavin binding
Binding to riboflavin.
Identifier: GO:1902444
Parent terms: is a anion binding; is a heterocyclic compound binding
